Organism: Sus scrofa
Source: Gene Ontology annotations
Aspect: biological process
Evidence codes: IBA biological aspect of ancestor; IEA electronic annotation; ISS sequence or structural similarity

Genes annotated directly (4):
- SACK1D (scaffolding CK1 anchoring protein D): involved in, IBA; IEA
- STYX (serine/threonine/tyrosine interacting protein): involved in, IBA; IEA
- SYK (spleen associated tyrosine kinase): involved in, IEA; ISS
- TRAF7 (TNF receptor associated factor 7): involved in, IBA; IEA

Genes annotated directly: involved in, IBA (4):
- LOC110255300
- LOC110258578
- IL1B (interleukin 1 beta)
- IL1A (interleukin 1 alpha)

Genes annotated directly: involved in, IEA (13):
APIP, CCN1, EPHA2, EPHA7, EPHB1, ERBB2, FN1, PKHD1, PTPN6, RASGRP1, ROS1, RRAS, YWHAZ

Further genes annotated to more specific terms (140):
ARRB2, PTPN2, TNFSF11, F2RL1, GBP1, DUSP26, SCIMP, CD44, IL26, SPRED2, TREM2, PSCA, FGG, MAP2K1, NOTCH1, DUSP4, GAREM1, GPER1, TGFB1, PTPN22, NOX4, PTK2B, ICAM1, ALKAL1, TEK,
CHRNA7, GPR55, CRKL, THPO, MIF, DUSP3, PDGFD, SLAMF1, NODAL, SRC, HAND2, SAA2, GCG, DNAJC27, GPR183, EPHA4, CCN2, APOE, PDGFRA, EZR, PDGFB, TNFRSF11A, CSF1R, OPRM1, FGF4,
FERMT2, DUSP29, CSF2, FGF23, TIRAP, PRKD2, PTPN1, HTR2A, MAPK3, APP, MT3, CCL19, DUSP9, FSHR, BMP2, DUSP6, ADRB3, FGF1, ACKR3, PLA2G2A, F2R, NLRP6, PDGFRB, PRXL2C, PDE8A,
NPSR1, DUSP10, FGF19, C5AR1, EPHB2, CD74, MTURN, PHB1, SMAD4, ADAM17, NRP1, SPRY2, PTPRR, PDE8B, EMILIN1, PDGFC, ALKAL2, ERBB4, LOC100620540, LOC100152566, OR2AT4, ARHGAP8, PLA2G5, ALOX15, MAP2K7,
SEMA7A, NPS, HAVCR2, SPRED1, SPRED3, FGFR4, KDR, CHI3L1, TNIP1, DAB2IP, CCR1, FGFR3, TLR4, MC5R, RAMP3, RANBP9, HTR2C, PYCARD, CCL3L1, ARHGEF2, PTPRC, NTRK1, RAPGEF2, ARRB1, DUSP15,
POC1A, PTPN11, NGF, AGER, SPRY1, CALCR, SPRY3, HTR2B, MOS, MFHAS1, ADIPOQ, ATF3, SEMA6A, ADCYAP1, MAP3K12

GO term: regulation of ERK1 and ERK2 cascade
Any process that modulates the frequency, rate or extent of signal transduction mediated by the ERK1 and ERK2 cascade.
Identifier: GO:0070372
Synonyms: regulation of ERK1 and ERK2 signaling pathway; regulation of ERK1 and ERK2 signalling pathway; regulation of ERK1/2 cascade
Parent terms: is a regulation of MAPK cascade
Regulates: regulates ERK1 and ERK2 cascade
Child terms with annotated genes: negative regulation of ERK1 and ERK2 cascade (35); positive regulation of ERK1 and ERK2 cascade (109)
